# Glemanserin

Organism: Homo sapiens
Source: DSigDB
Evidence: PubChem bioassay activity

Targets (3):
- HTR2B (5-hydroxytryptamine receptor 2B)
- HTR2A (5-hydroxytryptamine receptor 2A)
- HTR2C (5-hydroxytryptamine receptor 2C)
